THENALIDINE
Homo sapiens, Probes & Drugs

Targets (13):
- ADRA1A (adrenoceptor alpha 1A): cellular pActivity 4.63
- ADRA2A (adrenoceptor alpha 2A): biochemical pActivity 5.07
- CHRM1 (cholinergic receptor muscarinic 1): cellular pActivity 6.12
- CHRM2 (cholinergic receptor muscarinic 2): biochemical pActivity 6.16
- DRD1 (dopamine receptor D1): biochemical pActivity 4.93
- DRD3 (dopamine receptor D3): biochemical pActivity 5.35
- HRH1 (histamine receptor H1): antagonist; drug target
- HTR1A (5-hydroxytryptamine receptor 1A): biochemical pActivity 5.06
- KCNH2 (potassium voltage-gated channel subfamily H member 2): biochemical pActivity 5.54
- OPRM1 (opioid receptor mu 1): biochemical pActivity 5.13
- SLC6A2 (solute carrier family 6 member 2): biochemical pActivity 6.4
- SLC6A3 (solute carrier family 6 member 3): biochemical pActivity 5.79
- SLC6A4 (solute carrier family 6 member 4): biochemical pActivity 4.75
